Organism: Homo sapiens
Source: ChEA3 tissue library, circulatory
Content: genes co-expressed with the factor in samples of this tissue

Co-expressed genes (300):
SPECC1, SRSF12, ZNF776, MAPDA, OSBPL2, LMCD1, SOCS7, PMS2CL, MCPH1, DNAH7, PDXDC2P, ASH1L, ZNF41, RBAK, PLEKHG3, FAM120C, KIAA0825, APPL2, ZNF429, GTF2IRD2B, BEAN1, TFDP2, NCOA3, MTRNR2L12, ZNF549,
KIF27, ALMS1, LINC00680, SLC60A2, ZNF577, ZNF354C, ZNF639, AMZ1, CP, ARHGAP42, ZNF514, CECR7, BMAL1, ESYT2, ZNF841, PARGP1, ZNF658, ZNF782, CEP95, ARID2, TRPS1, RASAL2, VPS13D, CDYL, TET1,
PTPN3, ZNF225, ZNF808, EFCAB5, MED13L, ZNF292, RP11-252A24.2, PCDHGA6, NSUN5P1, ZNF594, ZNF70, ANKS3, CHRM5, ZNF12, HEMK2, OTULIN, SYNPR, ZNF767P, SYDE2, GPR135, SETMAR, PSD3, WDR5B, ZNF160, SYNE1,
PTPN13, TMEM14EP, AGAP1, DIP2C, GTF2IP7, GGNBP1, PIBF1, RAB11FIP4, PHLPP2, RP11-43F13.1, BCAS3, RXYLT1, BCAS4, RNF216, TACR2, ARHGAP5, PIK3C3, MTMR3, ULK4, ZNF550, BMPR1A, MLH3, ZNF470, PRR5, FAM181B,
TSTD2, RP11-504P24.3, RALGAPA1P1, CARNS1, ZNF649, TPM3P9, PARD3, MTURN, AC004980.7, GREB1L, ZNF699, CEP120, SPEF2, CRY2, NFX1, BLTP3B, PCDHGB3, PDHX, ZNF850, ZNF615, IRAK1BP1, RP5-1073F15.1, RSBN1, SLC22A25, MALT1,
ZXDC, AGAP5, FER, ZNF587B, PBX1, FYB2, OSBPL8, ZNF595, ZNF586, ZRANB1, AC121251.1, ZNF543, SPAM1, LCA5L, ATG10, SLC2A11, MDH1B, NBEAL1, GSE1, SPICE1, ZNF510, DOCK5, CCL28, GZF1, USP37,
KIZ, PYGO1, ZNF652, TCP11L2, SLC6A20, ZNF623, SPATA31G1, RABL2A, AC007256.5, TULP4, ZSCAN12, WTIP, ZNF16, ATXN1, ODR4, MED13, RP11-491H9.4, FABP7P1, HSDL2, CCSER2, CBLB, RPL13P4, KANSL1L, LRRC49, MACROD2,
PDE8B, JMY, DNAH10OS, ZNF552, FAM9C, DMXL1, AREG, SMIM22, QPRT, FAM135A, LINC00431, INSR, RSPH3, ZNF746, NECAB1, GLIS3, LRIG2, MECP2, UTY, ZNF790, TRAPPC12, SHC4, DENND1A, TRIM17, AC069063.1,
GAREM1, OXR1, BORCS5, WDR20, HELZ, SOCS5, TENT5A, ESCO1, ZNF584, ZNF204P, DHODH, FTH1P24, RSU1P3, SMG1P3, ZDBF2, CCDC57, MTND4LP9, AC026348.1, ZNF484, RP11-841C19.1, USP54, DOK7, MAP9, PCNX1, MED9,
UNC13C, SATB2, AACSP1, EEF1AKMT3, GTF2H2C, ZNF7, OSBPL1A, ZNF324, ADGB, SMG1P1, TMEM229B, RGSL1, CIMAP1A, NUDT13, PIK3C2G, RP11-12A20.7, DNAJC19P5, GPATCH2, AOX2P, CCDC171, ZNF780B, RPL7L1P3, AKT2, CYP2E1, MAML2,
GJB7, BTAF1, ZNF354B, VCPIP1, ABCA1, AMER1, TNS1, ATP7B, TRPM7, KIDINS220, RP11-356I18.1, EBLN2, MARK3, AMD1P4, CMTM4, SAMD8, CFAP44, DNAJB13, ARNT, CCDC150P1, TET2, ITPR1, GPRASP1, VPS13B, AC024560.3,
TBC1D32, CLHC1, KRT18P57, TRIM23, KCNT2, BTBD18, RB1CC1, MIA2, APLF, RP11-453N18.1, TMEM116, BMS1P2, NUFIP2, ATP8A2P2, PPP5D1P, ADGRL1, AL356053.1, C12orf76, PFKFB2, MON2, SMURF1, TRPV3, RPL5P13, UBR2, CASP14

Transcription factor: ZNF398 (zinc finger protein 398)
